epithelioid
Homo sapiens, Harmonizome dataset GeneRIF Biological Term Annotations

Set type: biological term
Association: gene-biological term associations from literature-supported statements describing functions of genes
Measurement: association by literature curation

Genes (53):
- AKT1 (AKT serine/threonine kinase 1)
- ANO1 (anoctamin 1)
- BAP1 (BRCA1 associated deubiquitinase 1)
- BRAF (B-Raf proto-oncogene, serine/threonine kinase)
- CA9 (carbonic anhydrase 9)
- CALD1 (caldesmon 1)
- CAMTA1 (calmodulin binding transcription activator 1)
- CASP3 (caspase 3)
- CAV1 (caveolin 1)
- CCND1 (cyclin D1)
- CD109 (CD109 molecule)
- CD163 (CD163 molecule)
- CD1A (CD1a molecule)
- CLDN4 (claudin 4)
- CLDN6 (claudin 6)
- CREB3L1 (cAMP responsive element binding protein 3 like 1)
- CREB3L2 (cAMP responsive element binding protein 3 like 2)
- CTAG1B (cancer/testis antigen 1B)
- CTSK (cathepsin K)
- EGFR (epidermal growth factor receptor)
- ENG (endoglin)
- ERG (ETS transcription factor ERG)
- EWSR1 (EWS RNA binding protein 1)
- FLI1 (Fli-1 proto-oncogene, ETS transcription factor)
- FUS (FUS DNA/RNA binding protein)
- GATA3 (GATA binding protein 3)
- GLB1 (galactosidase beta 1)
- GPC3 (glypican 3)
- KDR (kinase insert domain receptor)
- MME (membrane metalloendopeptidase)
- MMP9 (matrix metallopeptidase 9)
- MSLN (mesothelin)
- MUC1 (mucin 1, cell surface associated)
- MUC4 (mucin 4, cell surface associated)
- NES (nestin)
- PAX2 (paired box 2)
- PAX8 (paired box 8)
- PBRM1 (polybromo 1)
- PDGFRA (platelet derived growth factor receptor alpha)
- PDPN (podoplanin)
- PECAM1 (platelet and endothelial cell adhesion molecule 1)
- PGF (placental growth factor)
- PRKAR1A (protein kinase cAMP-dependent type I regulatory subunit alpha)
- SALL4 (spalt like transcription factor 4)
- SDHB (succinate dehydrogenase complex iron sulfur subunit B)
- SMARCB1 (SWI/SNF related BAF chromatin remodeling complex subunit B1)
- STAT1 (signal transducer and activator of transcription 1)
- TFE3 (transcription factor binding to IGHM enhancer 3)
- TGFB1 (transforming growth factor beta 1)
- TP53 (tumor protein p53)
- TP63 (tumor protein p63)
- TSC2 (TSC complex subunit 2)
- WWTR1 (WW domain containing transcription regulator 1)
